Organism: Danio rerio
Source: FishEnrichr library GO Biological Process 2018
Set type: genes annotated to a Gene Ontology biological process

Genes (9):
blm fancb fbh1 helb parpbp recql5 rmi2 rnf169 trip12

Gene list: negative regulation of double-strand break repair (GO:2000780)
